Gene set: Platelet alpha granule membrane
Species: Homo sapiens
Database: Enrichr library Jensen COMPARTMENTS
Set type: proteins located in a subcellular compartment
Resource: http://compartments.jensenlab.org/

Genes (10):
APLP2, CD36, CD9, ITGA2B, ITGB3, PCDH7, PHACTR2, SELP, SPARC, TMX3
